# ZXDA (zinc finger X-linked duplicated A)

Organism: Homo sapiens
Source: ChEA3 tissue library, endocrine glands
Content: genes co-expressed with the factor in samples of this tissue

Co-expressed genes (300):
MSL2 GS1-165B14.2 SOS2 FHIP2A RP11-568G11.4 ANKRD61 ZBTB44 KLF11 USP24 RP11-259G18.2 SHOC2 PABPC1P1 MED13L FEM1B ELOVL7 LARP1B MFAP3 AC009065.1 MDFIC EEF1AKMT2 KLHL11 SNTB2 RAB5CP1 MFHAS1 ZBTB41
KRT8P39 RP11-709A23.2 CABLES1 DND1 RP11-231C18.3 DENND4C SLK ATF6 HCFC2 SPAG9 DYRK1A FRYL ZNF484 ACOX1 ARHGAP21 RP11-632K20.7 CHIC1 RP11-454F8.2 ZNF398 DENND1B ZNF460 TRAPPC10 ZNF730 PRDX3P4 SYNJ1
ZMYM2 KLF13 ZNRF2 ZNF142 CNOT1 RRAGD ATP11B ATP11C REV3L TXNDC16 GDI2P2 EXOC8 FOXK1 ESYT2 UBE3A SIAE CCNL1 ANKRD27 ATE1 RP11-320L11.2 ADCY1 CAMSAP2 USP9X NOTCH2 ZNF420
SYNE3 RNF216 DDX20 PALM2AKAP2 NR3C1 CLTC RABGGTB LMTK2 ATP6V1A RPS6KC1 RP11-411G7.2 MAP2K4 RPS3P7 ZBTB10 MAGT1 LIN54 WDFY3 PWWP2A TAF1D AGFG1 ZNF106 LPAR1 HECTD1 ZNF800 ANKIB1
EPHB4 RP11-119F19.4 PRMT3 H4C2 RPL34P21 NCKAP1 ZNF138 TAF5 CEP350 PALS1 NUP133 RP11-47G11.2 GOLPH3 SCAF8 ZNF638 SMCHD1 FER TRRAP KLHDC10 AC005822.1 LNPEP PANK3 CDK13 RBMX ANKRD17
RP11-349G13.1 RP1-315G1.1 KLHL20 MKLN1 KLC1 PTAR1 DIP2B THAP12P7 EXT2 CTD-2381F24.1 ELF1 SLC41A2 CHD8 EIF4G2 ARHGAP5 RP11-700P18.2 DDX10P2 NOP56 SON H2AC21 CDKL2 ADCY3 RALGAPA1 DMXL1 SNX13
ERBIN CCDC190 SLC43A1 RTP3 RPL23A PCNX1 UPRT EXOC5P1 RP11-956A19.1 TCAF1P1 UHMK1 CTD-2561J22.3 KDM7A MYNN SFT2D2 RP11-227D13.2 USP32 MED23 FBXL3 BIRC6 GAPVD1 FDPSP2 PKD1L1 KMT2C ARHGAP10
AC060834.2 KDM6A RP11-290H9.2 ERCC6L2 SMG1 AHR GNPTAB ZNF81 DPRXP5 BRAF CEP72 UBXN7 TRIM53AP HIPK2 MANEA LRRC70 MAN1A1 ZSCAN5C DBX1 MFSD1 TSSK4 ATXN1L FAM120A2P TBC1D3P4 LEMD3
FHIP1A NSFP1 LHFPL7 LPP USP12 NXPH3 TSSK3 GPD2 PRORP ASH1L DNAJC13 MAGEE2 HECA GPRASP3P1 RP11-529F4.1 RP11-934B9.3 SBNO1 KDM4C CEP162 SEL1L KLRC4 ZNF627 MEMO1P1 AC019097.7 SCT
C14orf132 PHF5AP1 IQCF3 RBM15 KCNG3 PTP4A2P2 ZNF649 ZNF441 AP1G1 KCNS2 HMGB3P9 UBR3 NPEPPS ZNF75A GNA13 TPST1 SLC39A14 POLR2J2 EEF2 RP11-65B7.2 DPYD ZNF510 KCTD8 ZNF184 TNPO2
TRAPPC8 XXBAC-B562F10.12 LIN7C ARHGAP35 AC007229.3 CPD DUSP15 FRAT1 TMEM248 RNF148 IL6ST CAPN7 ZNF792 ZSCAN21 WDR44 NOTCH2NLA TBC1D16 GLRB LLNLF-173C4.1 CHST4 DIS3 RGPD8 TMLHE TAS2R64P RELL1
ZBTB34 MTPN NUFIP2 HMCN1 RP11-950K24.2 ZNF782 ALG3P1 RP11-212P7.1 H1-4 RAB3GAP2 TMPPE DYNC1H1 AAK1 CIPC TNPO1 CNST TNKS XKR6 DZIP1L ZNF644 NNT PDE12 RLIM POM121L6P INSYN2A
